# Chromosome UScaf3120

Organism: Sus scrofa
Source: miEAA, miRBase Chromosomes precursor

microRNAs (1):
ssc-mir-127
